Organism: Bos taurus
Source: Gene Ontology annotations
Aspect: biological process
Evidence codes: IEA electronic annotation

Genes annotated directly (3):
- TRIM16 (tripartite motif containing 16): involved in, IEA
- NR2C1 (nuclear receptor subfamily 2 group C member 1): involved in, IEA
- KLF2 (KLF transcription factor 2): involved in, IEA

GO term: positive regulation of retinoic acid receptor signaling pathway
Any process that activates or increases the frequency, rate or extent of retinoic acid receptor signaling pathway activity.
Identifier: GO:0048386
Synonyms: positive regulation of RAR signaling pathway; positive regulation of retinoic acid receptor signalling pathway; up regulation of retinoic acid receptor signaling pathway; up-regulation of retinoic acid receptor signaling pathway; upregulation of retinoic acid receptor signaling pathway
Parent terms: is a regulation of retinoic acid receptor signaling pathway; is a positive regulation of intracellular signal transduction
Regulates: positively regulates retinoic acid receptor signaling pathway
